# decreased naive B cell number

Organism: Mus musculus
Source: Mouse Genome Informatics, Mammalian Phenotype annotations of single-gene genotypes

reduced number of mature B cells which have not yet been activated by antigen

Genes whose perturbation gives this phenotype (3):
- Igk-J (immunoglobulin kappa chain, joining region): Igk-J<tm1Cog>/Igk-J<tm1.1Cog> PMID:16682638
- Arhgap45 (Rho GTPase activating protein 45): Arhgap45<em1Ciphe>/Arhgap45<em1Ciphe> PMID:33719206
- Ikzf3 (IKAROS family zinc finger 3): Ikzf3<tm1Kge>/Ikzf3<tm1Kge> PMID:12574333

Identifier: MP:0008185
Synonyms: decreased number of naive B cells; reduced naive B cell number
Parent terms: is a abnormal naive B cell morphology
